Transcription factor: Atf3 (activating transcription factor 3)
Organism: Mus musculus
Source: UniBind robust binding sites (part 1 of 5)
Method: ChIP-seq peaks with a well-placed motif match, within 1000 bases of a transcription start site; from most of the collection's experiments

Genes with a site, most supported first (13326):
Vps4b, Ddit3, ENSMUSG00000092384, LOC139637967, ENSMUSG00000086499, Ndel1, Spag9, H3f3b, Pnpla8, Gm47096, Samd8, Nudt18, Fbxo4, Soat2, Gm11146, Myl12a, Gm49909, Cep120, Gm54420, Gm13481, Bbs5, Srxn1, Lmna, Slc39a1, S100a3,
Stk40, Uvssa, Gm43717, ENSMUSG00000108574, Opa3, Pvr, ENSMUSG00000090075, Gm21984, Herpud1, Gm15890, Ptp4a1, Gm29358, Btg2, Gm37800, Atf3, D730003I15Rik, Cnksr3, Tnfaip3, ENSMUSG00000097742, Jmjd1c, ENSMUSG00000054027, Gm48591, Cdk4, Shmt2, Rab1a,
Eml6, Uqcrq, Cd68, Slfn10, Gm11541, Eif1, Fdxr, Recql5, Sap30bp, Usp36, ENSMUSG00000099250, ENSMUSG00000105145, ENSMUSG00000105398, Rhoj, Mideas, ENSMUSG00000053499, Elmo1, H4c1, Fgd3, Iars1, Tut7, ENSMUSG00000114354, Clptm1l, Glrx, Mctp1,
9330111N05Rik, Gm4211, Ankrd55, Gm26660, Gm18811, Wdfy2, Mir8098, ENSMUSG00000114446, Gm49200, Kbtbd7, Elf1, Gm20957, 2310043O21Rik, Micall1, Atf4, Enthd1, Gm49173, Cela1, Trap1, Litaf, Usp16, 1600002D24Rik, Zbtb21, Srsf7, Ttc39d,
ENSMUSG00000117414, Crem, Rmc1, Fam53c, Nars1, Smarca2, Ccdc186, Pip5kl1, ENSMUSG00000075405, Dhrs9, Chac1, Pik3ca, Tmem154, Snx27, H4c14, Gm38227, Sass6, Trmt13, Gm49891, Jun, Pde4b, Ttc39a, Ttc39aos1, S100pbp, Yars1,
Syf2, ENSMUSG00000084807, Camta1, Pdap1, Bud31, Ing3, Stmp1, Zc3hav1, Braf, Creb5, Capg, Isy1, Rad18, H1f8, Bcl2l13, Fosb, Plekha4, Ppp1r15a, Gm14377, Rab30, ENSMUSG00000074024, Tmem41b, Ifitm6, Hgsnat, Clcn3,
Jund, ENSMUSG00000080058, Tmem38a, Smim7, ENSMUSG00000054069, Cdt1, Nup133, Gm45890, Gm45746, Ilf3, Chek1, Nlrx1, Neil1, Anxa2, Shisa5, Gm14846, Lmbrd1, ENSMUSG00000101223, Actr1b, Inpp4a, Snord89, 1700066B17Rik, Als2, Zfand2b, Slc16a14,
Atg16l1, Sh3bp4, Gm28199, Hdlbp, Septin2, Sept2, Pam, Phlpp1, Gm20753, Serpinb8, Ubxn4, Ppp1r15b, Gm26616, Tmem183a, Csrp1, Ptgs2, Ptgs2os, Gm9687, Rnasel, Tiprl, Atf6, ENSMUSG00000053925, Cfap126, Pea15a, Drc8,
Capn2, Gm37542, Eprs1, ENSMUSG00000097261, Gm37074, Gm32250, Heca, Ahi1, Mical1, Atg5, Gm48065, Tbc1d32, Dnmt3l, ENSMUSG00000112623, Hacl2, Atp5f1d, Zbtb7a, Apba3, Mrpl54, Tdg, Scyl2, 1500026H17Rik, Tmcc3, Btg1, Tbc1d15,
Gm4065, Cs, Myl6, Myl6b, Zc3h10, Cd63, Ap1b1, Xbp1, Upp1, Plek, Rel, Rtn4, Gm12094, Or2v1, 9930111J21Rik2, Phykpl, Ube2b, Gm12204, ENSMUSG00000093006, Gm12273, Zswim7, Ttc19, ENSMUSG00000087120, Snord49b, Snord49a,
2410006H16Rik, Rpl26, Kcnab3, Polr2a, Nf1, ENSMUSG00000070354, Evi2a, Ccl4, Mrm1, Nr1d1, Gm12359, Casc3, Rara, Plekhh3, Becn1, Dusp3, Cfap97d1, Tanc2, Taco1, ENSMUSG00000085255, Cd300ld3, Ubald2, Gaa, Klf11, Atxn7l1,
Klhl28, Togaram1, Daam1, Hif1a, Susd6, Gm47941, Gm47132, ENSMUSG00000113361, Hsp90aa1, Tmem179, Esyt2, Gm48079, Idi1, Gm48574, Tbce, Stard3nl, Gm42683, Gm48703, Higd2a, Nop16, Rnf44, ENSMUSG00000021557, Isca1, ENSMUSG00000089875, Ctla2b,
Gm49392, Gm47586, Zfp367, Ctsl, ENSMUSG00000114554, Homer1, Tnpo1, ENSMUSG00000097828, Pde4d, Pdhb, Oxsm, Gm47794, ENSMUSG00000114352, Glud1, Shld2, Gnpnat1, Zfp219, Gm49086, ENSMUSG00000100162, Ipo4, ENSMUSG00000114618, Chmp7, Gpalpp1, Nufip1, Sugt1,
Ipo5, Rimoc1, Gm2093, ENSMUSG00000098308, Slc45a4, Plec, Gpt, Rangap1, Xrcc6, Desi1, Snu13, Srebf2, Slc38a2, Rapgef3, Atf1, Gm5475, Map3k12, Gm15835, Cdip1, Map3k13, 1300002E11Rik, Senp2, Umps, Gm15829, Tmem39a,
Ccdc191, Qtrt2, Nfkbiz, ENSMUSG00000102101, Btg3, D16Ertd472e, Gm49226, Cryzl1, Rcan1, Synj2, Ezr, Map3k4, 4732491K20Rik, Riok2, Gm53028, Zfp948, Dusp1, Gm50275, Atp6v0e, Kifc5b, Hmga1, Gm49774, Taf11, Gm49801, Trp53cor1,
Pi16, Gm36199, ENSMUSG00000117575, Btbd9, Kifc1, Dhx16, Ppp1r11, ENSMUSG00000089849, Lrrc73, Rab5a, Ticam1, Gm17133, Ypel5, Socs5, Mapre2, Wdr36, Sil1, Gm50149, Cd14, Tmco6, Arhgap26, ENSMUSG00000088804, Tubb6, ENSMUSG00000076229, ENSMUSG00000117754,
F830208F22Rik, Adnp2, Chka, Rce1, Rela, Slc25a45, Ppp2r5b, Gm50151, Esrra, A430093F15Rik, Ms4a1, Stx3, C730002L08Rik, ENSMUSG00000118047, Klf9, ENSMUSG00000114443, Atad1, Lipn, Sorbs1, Arhgap19, Hps1, Gm16244, Got1, ENSMUSG00000118369, Cacul1,
ENSMUSG00000092655, Il15ra, Vim, Card9, Sec16a, 0610009E02Rik, Nup214, ENSMUSG00000108210, Tnfaip6, Tank, Sestd1, Calcrl, Ctnnd1, Cry2, Alkbh3os1, Nat10, Zfp106, Cops2, Galk2, Tmem87b, ENSMUSG00000086637, Ap5s1, Prnp, Prn, Apmap,
Fam110a, Eif2s2, Acss2, Ralgapb, Gm14221, Oser1, ENSMUSG00000099632, Ttpal, Gm14321, ENSMUSG00000087684, Mocs3, Dpm1, ENSMUSG00000093752, Tpd52, Slc7a11, Gm37170, ENSMUSG00000036381, Cd1d1, Gm43714, Zfp687, ENSMUSG00000085956, Csde1, ENSMUSG00000088016, ENSMUSG00000104973, Lrif1,
Rbm15, Sars1, Aimp1, Tbck, Gm9408, Eif4e, Mir1956, Mdn1, Ccdc107, Rmrp, Col15a1, ENSMUSG00000083735, Plaa, Nsun4, Gm12951, Mast2, Prdx1, Plk3, Rlf, Thrap3, Psmb2, AU040320, Ncdn, Zscan20, Luzp1,
Cdc42, ENSMUSG00000101493, Rcc2, Crocc, Klhl21, Gm9768, Gm42660, Srpk2, ENSMUSG00000086769, Abcb8, Htt, Acox3, Gm43020, Lias, Rpl9, Ociad1, Aasdh, Gm24524, Uba6, Ankrd17, ENSMUSG00000088949, Lrrc8b, Rps15a-ps5, Ddx51, Noc4l,
Mmab, Mvk, Oas3, Gm43069, P2rx4, Gm43661, Ubc, Gm10382, Ran, Gusb, Asl, Abhd11, Styxl1, Mdh2, Ywhag, Zkscan1, Zfand2a, Wipi2, Tes, Gm15473, Ndufa5, Asb15, Ahcyl2, Lncpint, Ndufb2,
Gm16272, Gm38294, Cycs, 5430402O13Rik, Hnrnpa2b1, Cbx3, Hoxa1, Hotairm1, ENSMUSG00000098537, Nt5c3, Lancl2, Sh2d6, ENSMUSG00000097693, 1810044D09Rik, ENSMUSG00000088699, Zfp248, ENSMUSG00000107946, Klra2, Dusp16, Emp1, Strap, Med21, Lair1, Leng9, Ssc5d,
Dmpk, Plaur, Irgq, Cic, Capns1, 1700020L13Rik, Wdr62, ENSMUSG00000109467, 2310002F09Rik, Ppfia3, Mtag2, Gm45619, Rpl18, Sphk2, ENSMUSG00000003271, ENSMUSG00000109602, Emp3, Isg20, Rccd1, Gm10160, Crebzf, Gm15413, Nars2, C230038L03Rik, Acer3,
Slco2b1, Mrpl48, P2ry6, Cln3, Apobr, Tmem219, Zfp764l1, Tacc2, Zranb1, Bet1l, Ric8a, Gm45785, Rnh1, Cd151, Gm10575, Tspan4, Dusp8, ENSMUSG00000109958, Tssc4, Nap1l4, Tnfrsf23, Gm45555, Letm2, ENSMUSG00000043794, ENSMUSG00000087981,
ENSMUSG00000110015, Wwc2, Zfp869, Zfp617, Hmox1, Usp38, Elmod2, Zswim4, Rad23a, Gpt2, Snx20, Gm45640, Nudt21, Ogfod1, Nup93, Ist1, Ap1g1, Glg1, Osgin1, ENSMUSG00000097812, Tomm20, Birc2, Sesn3, S1pr2, Prkcsh,
Odad3, Ccdc15, Usp2, Pafah1b2, Usp28, Ddx10, Snapc5, Rab11a, Atosa, Morf4l1, Naa80, Pdcd6ip, Ss18l2, Gm2774, Prkx, Pbdc1, Rb1cc1, ENSMUSG00000090031, Pcmtd1, Gm38342, ENSMUSG00000102231, Eif5b, Txndc9, Il1r1, Ercc5,
Wdr75, Myo1b, Nab1, Coq10b, ENSMUSG00000103030, Hspd1, Hspe1, ENSMUSG00000089822, Sumo1, Nop58, Aamp, Pnkd, Ctdsp1, Glb1l, Stk16, Dnajb2, Speg, Farsb, Rhbdd1, Mir6353, 9930111H07Rik, Gigyf2, Gm15373, ENSMUSG00000088371, ENSMUSG00000101662,
Lrrfip1, Ndufa10, Otos, Dtymk, Pdcd1, Serpinb12, Slc35f5, Gm37954, ENSMUSG00000099959, Ctse, Klhl12, Gm37935, ENSMUSG00000097113, Ptprc, ENSMUSG00000077516, Ptgs2os2, ENSMUSG00000079138, Tor1aip1, Tor1aip2, Rc3h1, Gas5, Gm26224, Gm22489, Cenpl, Dars2,
Mpc2, Dcaf6, ENSMUSG00000102363, Gm37856, Pogk, Gm37982, Fcrlb, Gm10522, Fcgr2b, Mpz, Sdhc, Cd244a, Slamf7, Slamf9, Tagln2, Cox20, ENSMUSG00000086350, Tmem63a, Mia3, Dusp10, 1700056E22Rik, Gm38358, Rab3gap2, Ltv1, Arhgap18,
Hint3, Ncoa7, Gm47693, Rev3l, Traf3ip2os1, ENSMUSG00000111131, Ostm1, ENSMUSG00000111171, Serinc1, Smpdl3a, Ranbp2, Dnajb12, Slc25a16, Dnajc12, 1110002J07Rik, Gm26576, ENSMUSG00000112619, Zwint, Krtap12-21, Trpm2, Sbno2, Midn, Csnk1g2, Oaz1, Eef2,
Dapk3, ENSMUSG00000053603, Zfr2, Matk, Nfic, Gm4924, Gm4799, Gm48195, Dram1, Arl1, Gm4925, Slc17a8, Gm32468, Gm17745, ENSMUSG00000094523, Gm48851, Glipr1, ENSMUSG00000112716, Xpot, Kics2, Gm4178, Dctn2, Mars1, Lrp1, Rbms2,
Esyt1, Gm29585, Mmp19, Tmem198b, Zmat5, Snora9, Snhg15, Slc1a4, Sertad2, ENSMUSG00000093168, Zrsr1, Rars1, Gm12195, Sec24a, Fnip1, Slc36a2, Slc36a1os, G3bp1, Zfp672, Sh3bp5l, Iba57, Nlrp3, Med9, Med9os, Srebf1,
Natd1, Map2k3os, Specc1, Zfp287, Zkscan6, Myh10, Per1, Aloxe3, Kdm6b, Kctd11, Mir6924, Eif5a, Acadvl, Bacc1, 4930544D05Rik, Med31, 4930563E22Rik, Timm22, ENSMUSG00000024205, Blmh, Myo18a, Nos2, Evi2b, Rffl, Ccl3,
Usp32, Rad51c, Tex14, Mtmr4, Mrps23, Scpep1, Utp18, Mbtd1, Nme1, Nme1-nme2, Kat7, Gm11520, Atp5mc1, Cwc25, Snora21, Rpl23, Mien1, Gm12352, Ormdl3, Stat3, Tmub2, Ccdc47, Ddx42, Polg2, Ddx5,
Cep95, Kpna2, Gna13, ENSMUSG00000045065, Cdc42ep4, 1700092K14Rik, Cd300lb, Trim80, Gm25364, Trim47, Trim65, Sphk1, Birc5, Cyth1, Mafg, Pycr1, Dtnb, Dnmt3aos, Dnajc27, Atad2b, Sypl1, 4933406C10Rik, Ifrd1, Gm7008, Mir1938,
Dnajb9, Mir5627, Scfd1, Ralgapa1, ENSMUSG00000046747, ENSMUSG00000092949, Fbxo33, Rps29, ENSMUSG00000099021, ENSMUSG00000105788, ENSMUSG00000106279, Sos2, Ppm1a, Trmt5, Slc38a6, Gm39473, Syne2, Fntb, Tmem229b, Rad51b, Zfyve26, Gm47767, Rbm25, Acot2, Jdp2,
Gm47863, Flvcr2, Irf2bpl, Gtf2a1, Papola, Vrk1, Ppp2r5c, Gm19605, Tecpr2, Cinp, Gm48405, Ckb, Adss1, Ighv1-58, Ncapg2, D430020J02Rik, ENSMUSG00000101814, Lgals8, Cdk13, Aoah, BC005537, 1110046J04Rik, Tubb2a, Hivep1, 5033430I15Rik,
Atxn1, Nup153, Ninj1, Ippk, Cltb, Ptch1, Gm47513, ENSMUSG00000110393, Ptdss1, Mterf3, Zfp458, Zfp595, Zfp493, Erap1, Cast, Lysmd3, Cetn3, ENSMUSG00000097793, Gm47216, Gm5086, Bdp1, Naip1, Slc30a5, Gm41043, Adamts6,
Rpp14, Il3ra, Nr1d2, Dusp13b, Comtd1, A430057M04Rik, Appl1, Sfmbt1, Dph3, Oxnad1, Ncoa4, Arhgap22, Gch1, Lgals3, Fbxo34, Gm49307, Ap5m1, Exoc5, Psme2, Rnf31, Mdp1, Spata13, Arl11, ENSMUSG00000102151, Ppp2r2a,
Dok2, Gm49293, Gm4606, Lpar6, Tpt1, Gm4285, Gm30246, Pibf1, Dis3, Gm34643, ENSMUSG00000114980, Rap2a, ENSMUSG00000087221, Gm49095, Wdr70, Brix1, Rad1, Tars1, Retreg1, Zfp622, Laptm4b, ENSMUSG00000115715, Gm8705, Klf10, ENSMUSG00000115230,
Ext1, Cyrib, Tmem71, Ptk2, Gm49066, ENSMUSG00000099958, Ppp1r16a, Lrrc14, Recql4, Eif3d, Pla2g6, Maff, Mrtfa, 4930483J18Rik, Pacsin2, 5031439G07Rik, Pim3, Dennd6b, Slc38a1, Gm38144, Lmbr1l, Tmt1a, D930007P13Rik, Itga5, Ubald1,
Glyr1, Ubn1, Txndc11, ENSMUSG00000098652, P2rx6, Lrrc74b, Med15, Ranbp1, Trmt2a, Ap2m1, Fam131a, Etv5, Rtp4, Bcl6, Gm37419, Wdr53, Fbxo45, Heg1, Itgb5, Slc49a4, Hspbap1, Naa50, Gtpbp8, Cd200r4, Gm15591,
Filip1l, Samsn1, Nrip1, Runx1, Gm49723, ENSMUSG00000116927, Hlcs, Sft2d1, 4930506C21Rik, Gm49987, Agpat4, ENSMUSG00000085705, ENSMUSG00000116940, Zfp945, Prss22, Atp6v0c, Tbl3, Spsb3, Nubp2, Ilrun, Zfp523, ENSMUSG00000117171, ENSMUSG00000002250, Kctd20, ENSMUSG00000117080,
Zfand3, Sik1, Brd4, Rab11b, ENSMUSG00000090952, Gm50336, Brd2, Zbtb12, Snord52, Hspa1l, Hspa1a, Mdc1, Abcf1, Polr1has, Polr1h, Cd2ap, Tnfrsf21, Hsp90ab1, Mea1, Klhdc3, Trem2, Kat2b, Sema6b, Ptprs, Lonp1,
Dennd1c, Tgif1, Wdr43, ENSMUSG00000117637, Lclat1, Gm31645, Gm50020, Pkdcc, Ppm1b, 1110020A21Rik, Prkce, Zfp438, Mocos, Ammecr1l, Bin1, Srp19, ENSMUSG00000065145, Nr3c1, Gm31019, Synpo, Txnl1, Nedd4l, Gm22567, Oacyl, Rnmt,
Mims1, Tcf4, Ctdp1, Zfp516, Cndp2, Rps6kb2, Malat1, Mrpl49, Fau, Rtn3, Slc3a2, Ttc9c, Hnrnpul2, Cd5, Slc15a3, ENSMUSG00000118027, Mrpl16, Osbp, ENSMUSG00000086213, Gcnt1, Gda, 2410080I02Rik, Gm50310, Zng1, D930032P07Rik,
Jak2, ENSMUSG00000117964, Brd10, Gm50373, Ranbp6, 9130016M20Rik, Sgms1, Ifit3b, Btaf1, Kif11, Aldh18a1, Tctn3, Entpd1, Pi4k2a, Zfyve27, BC037704, Cutc, Cox15, Erlin1, Sfxn3, Nolc1, Nfkb2, 4833438C02Rik, Slk, Smndc1,
ENSMUSG00000117768, ENSMUSG00000097636, Csf2ra, Rpp38, Fam107b, Gm23691, Celf2, Stam, Stamos, Arl5b, Nsun6, 4930447M23Rik, Yme1l1, Mastl, Il1rn, Anapc2, Ssna1, Paxx, Tmem250, Gpsm1, Adamts13, Brd3os, Spaca9, Ak8, Kyat1,
Lrrc8a, ENSMUSG00000100747, Qtman, Zeb2, Zeb2os, ENSMUSG00000098566, Gm13470, Cytip, Ppig, Phospho2, Cfap210, Hnrnpa3, Gm24574, Itprid2, Ypel4, Spi1, Alkbh3, Prr5l, Commd9, Cd44, Cstf3, Arl14ep, Slc12a6, Emc7, Bmf,
Knl1, Ino80, Chp1, Exd1, Ehd4, Pdia3, Catsper2, Serf2, Eif3j1, ENSMUSG00000104603, Spg11, Atp8b4, Slc27a2, Ncaph, Morrbid, Slc20a1, Gm56350, Gm14052, Pcna, ENSMUSG00000087377, Gpcpd1, Tmx4, Flrt3, Xrn2, Gm14120,
Hck, Trp53inp2, Epb41l1, Gm14224, Src, Blcap, ENSMUSG00000085129, ENSMUSG00000083436, Slc9a8, ENSMUSG00000092849, Adrm1, Mrgbp, Uckl1, Zbtb10, ENSMUSG00000088004, Snx16, Ca13, Mir3092, Ndufb5, Mrpl47, Acad9, Bbs7, Ankrd50, Naa15, Rnf13,
Siah2, 4930593A02Rik, 4931440P22Rik, Tiparp, Mir8120, Lekr1, ENSMUSG00000087902, Fbxw7, 1700113A16Rik, Gba1, Flad1, Adar, Il6ra, Gm42809, Hax1, Gm19710, Psmb4, Ensa, Mcl1, Ciart, ENSMUSG00000087610, Gm25199, ENSMUSG00000105355, I830077J02Rik, Ahcyl1,
Gstm1, Ampd2, Psma5, ENSMUSG00000085102, Stxbp3, Gm43097, Slc72a1, Alg14, Gm42994, Camk2d, Larp7, Zgrf1, Ube2d3, 4930539J05Rik, Gbp3, Gbp2, Odf2l, Gm40182, Srsf11, Lrrc40, Gm43362, Gem, ENSMUSG00000085027, Ufl1, Bach2,
Pnrc1, ENSMUSG00000082649, Ndufb6, Dnajb5, Gne, Slc25a51, Shb, Stra6l, Klf4, Elp1, Abitram, Txn1, Slc31a2, Klhl9, Gm26566, Jak1, Gm12801, 0610043K17Rik, Magoh, Txndc12, Btf3l4, Rnf11, Efcab14, Ccdc17, C530005A16Rik,
Btbd19, Dynlt4, Macf1, Map7d1, Ago3, Zmym4, Bsdc1, Ptp4a2, Ptpru, Epb41, ENSMUSG00000070717, Snora16a, Snhg12, ENSMUSG00000105911, Sesn2, Wasf2, Gpr3, Zfp593, Hmgcl, Pla2g2e, Tmco4, Ubr4, 4930515B02Rik, Sdhb, Plekhm2,
4930455G09Rik, Mthfr, Clcn6, Errfi1, 1700045H11Rik, Nol9, Tas1r1, Acot7, A430005L14Rik, Nadk, Plekhn1, Hgf, Phtf2, Tmem60, Fgl2, Hycc1, Nup42, Rheb, Galnt11, ENSMUSG00000054116, Gm43611, Dnajb6, ENSMUSG00000053121, Il6, Ift172,
Gm43809, Rbks, Babam2, Fosl2, Ywhah, Nop14, Grk4, D5Ertd579e, ENSMUSG00000029089, 5830416I19Rik, Gm43628, Gm19619, Art3, Cxcl10, Paqr3, Antxr2, Gm42759, Coq2, Abraxas1, Gm43514, Gpat3, ENSMUSG00000087611, Aff1, Gbp9, ENSMUSG00000105826,
Zfp644, Gm28039, Tmem175, Gak, Pitpnb, ENSMUSG00000099219, Gm27680, Tpst2, Srrd, Hps4, Ficd, Gm9936, Pop5, Coq5, Triap1, Gatc, ENSMUSG00000081282, Prkab1, Ptpn11, Mapkapk5, Adam1a, Gm42878, Ift81, Camkk2, Gm43684,
Hcar2, Vps37b, ENSMUSG00000106261, Psph, Rabgef1, Tmem248, Gm6598, Sbds, Tyw1, Gm42884, ENSMUSG00000072573, Ccl24, Orai2, Gnb2, C130050O18Rik, Mafk, Tecpr1, Gm43267, Atp5mf, Gm15739, D5Ertd605e, Katnal1, Cav2, St7, Gm42852,
Hilpda, Garin1b, Irf5, Ube2h, 1700095J07Rik, 2210408F21Rik, Tmem140, Wdr91, Ubn2, Tbxas1, Trbv10, Rny1, Tra2a, Tax1bp1, Gm43966, ENSMUSG00000081872, Herc6, ENSMUSG00000088832, Kdm3a, Gm26628, Tgoln1, ENSMUSG00000108264, Paip2b, Snrpg, ENSMUSG00000093162,
Rab7, Tmem43, Chchd4, Ccdc174, Gm44712, ENSMUSG00000108185, Wnt5b, Gm16556, C3ar1, Mlf2, Gabarapl1, ENSMUSG00000097675, Gm44182, Lockd, H2aj, ENSMUSG00000105415, Stk38l, Ppfibp1, Zfp628, Epn1, Clcn4, Mir5620, Zscan22, Napa, Vasp,
Gm44659, Gsk3a, Snrpa, Actmap, Sertad1, Pld3, 2310022A10Rik, Fbl, ENSMUSG00000109015, Timm50, Hnrnpl, Actn4, Zfp420, Zfp568, Hcst, Gm12758, ENSMUSG00000086526, Zfp619, Cd33, Klk1b11, Gm45135, Atf5, Nup62, ENSMUSG00000074141, Akt1s1,
Tbc1d17, Mir707, Slc6a21, Ldha, Cyfip1, Gm27252, Gm32633, Tars3, Prc1, Fes, Gm44851, Gm44995, Gm44861, Gm45222, Gab2, Pak1, ENSMUSG00000110301, Clpb, Pgap2, Nup98, Trim30c, Fhip1b, ENSMUSG00000081911, Gm23100, Ampd3,
Coq7, Lyrm1, Dcun1d3, Nupr1, ENSMUSG00000108760, Hsd3b7, Stx4a, Gm44850, Zfp696, Bag3, Ptpre, Mgmt, Ppp2r2d, Mapk1ip1, Inpp5a, Zfp511, Tubgcp2, Echs1, Taldo1, Dhcr7, Pex11g, Shcbp1, Irs2, Mcf2l, BB014433,
Plat, Adam3, Eif4ebp1, Ppp2cb, Gtf2e2, ENSMUSG00000049476, Saraf, Msr1, Irf2, Gm16675, Naf1, Zfp868, Gatad2a, Arrdc2, Ocel1, Calr3, 1700030K09Rik, Tom1, Gm45822, Prmt9, Gm30329, Gm8077, Anapc10, Abce1, Yju2b,
ENSMUSG00000118643, Atp6v0d1, ENSMUSG00000104168, Dus2, Ddx28, Smpd3, Atxn1l, Ddx19b, Mir1957b, Wdr59, Gan, Gse1, Mthfsd, Map1lc3b, Rnf166, Ctu2, Ankrd11, Rpl13, Tubb3, Def8, Afg3l1, Casp4, Mmp12, Mmp8, Mre11a,
Ankrd49, Zfp426, Ppan, Keap1, Kri1, Zfp809, Fli1, Srpra, Foxred1, Or8g2, Hspa8, Hinfp, Hmbs, Ube4a, Sidt2, Sik3, Bco2, Il18, Sdhd, Timm8b, Fdxacb1, Cfap68, Alg9, Snx33, Clk3,
ENSMUSG00000095956, ENSMUSG00000052143, Fem1b, ENSMUSG00000094201, Smad6, Map2k1, Parp16, ENSMUSG00000095738, Pdcd7, Gm17749, Rps27l, Aqp9, Polr2m, Tcf12, Elovl5, Cyb5r4, Gm17944, Plscr1, Rnf7, ENSMUSG00000102097, Topbp1, Wdr82, Ppm1m, Tlr9, Parp3,
Tex264, Cish, Rassf1, Impdh2, Map4, Ptpn23, Prss50, Lrrfip2, Glb1, Tmppe, Tgfbr2, Dlec1, Oxsr1, Csrnp1, ENSMUSG00000111639, Gm47095, Snrk, Abhd5, Lztfl1, Gripap1, Gm14493, Usp9x, Ddx3x, Syn1, F8a,
Jpx, ENSMUSG00000099189, P2ry10b, Apool, Gla, Hnrnph2, Rnf128, Rrs1, Gm28095, Prim2, 1700001G17Rik, Gm37127, Tsga10, Map4k4, Cdk15, ENSMUSG00000086836, Bard1, Fn1, Apol7d, Cnot9, Usp37, Chpf, Tmem198, Gm28100, Eif4e2,
Glrp1, Cops8, Scly, Macir, Mir3473f, Gm37510, Slc45a3, Gm29103, Zbed6, Zc3h11a, Gm37368, Adipor1, Ptpn7, Ptprv, Ddx59, 9230116N13Rik, Dennd1b, Gm37045, Tpr, Odr4, Ncf2, Tor3a, Gm22357, Suco, Gm37904,
Uap1, Gm37748, Fcgr4, B4galt3, Mndal, Akt3, ENSMUSG00000101746, Desi2, ENSMUSG00000104520, Gm37033, Cnih4, Lbr, ENSMUSG00000102234, Gm37069, ENSMUSG00000097845, Flvcr1, Ppp2r5a, A130010J15Rik, Mthfd1l, Esr1, Ginm1, Ppil4, Stxbp5, ENSMUSG00000112146, Stx11,
Hivep2, E030030I06Rik, Tspyl1, Slc60a2b, ENSMUSG00000097890, Ascc3, P4ha1, Micu1, Tysnd1, Supv3l1, 4930507D05Rik, Hnrnph3, Pbld2, Ado, Arid5b, Ube2g2, Rrp1, Cstb, Sgta, ENSMUSG00000090230, Mfsd12, ENSMUSG00000112110, Nopchap1, Pwp1, Igf1,
Mir7688, Cep83, Cep83os, ENSMUSG00000090665, Osbpl8, Gm33677, Lemd3, Ppm1h, Inhbe, Baz2a, Il23a, Pan2, Rnf41, Inpp5j, Slc35e4, Uqcr10, Ewsr1, Rhbdd3, H2az2, Tbrg4, Ikzf1, ENSMUSG00000085652, Eldr, Fbxo48, Aftph,
Acyp2, Dock2, Ttc1, Havcr2, 9930111J21Rik1, Hnrnph1, Clk4, Msantd5l, N4bp3, D930048N14Rik, Trappc2b, 9530068E07Rik, Mir7671, ENSMUSG00000087347, Trim17, H2ac25, H2bc26, ENSMUSG00000106175, 2310033P09Rik, ENSMUSG00000072898, Tom1l2, Drc3, Alkbh5, Top3a, Smcr8,
Dhrs7b, Gm45605, Ctc1, Cntrob, Trappc1, Ctdnep1, Elp5, ENSMUSG00000105100, Arrb2, Pld2, ENSMUSG00000072768, Gm12319, Scimp, Dhx33, Nlrp1a, Gm28180, Dph1, Nsrp1, Mir423, Pigs, Mir193a, Tefm, Zfp207, Ccl2, Ccl12,
Slfn2, Gm48467, Taf15, Dusp14, Aatf, Bcas3os2, Mir142b, Mir142, Ankrd40, Zfp652, Phospho1, Gm11534, Psmb3, Gm12348, Dhx58, Psme3, Nbr1, Brca1, Slc25a39, Plcd3, Acbd4, Spata32, Gosr2, C130046K22Rik, Mir6932,
Abca8b, Cd300ld, Unc13d, Prcd, Septin9, Tmc6, Socs3, Cbx8, Csnk1d, Wdr45b, Grhl1, 5430401H09Rik, ENSMUSG00000112865, Polr1f, Nubpl, Psma3, Rab15, Atp6v1d, Eif2s1, Gm49654, Psen1, Gm47943, Gm47817, Ttll5, Erg28,
Vipas39, Gpr65, Gm47196, Gm48381, Ppp4r3a, D130020L05Rik, Golga5, Glrx5, ENSMUSG00000088789, ENSMUSG00000113722, Wars1, Wdr25, Ankrd9, Gm48248, Klc1, Atp5mj, ENSMUSG00000103898, Clba1, Itgb8, Asb13, Gm47507, Wdr37, Gtpbp4, Gm48017, Trim27,
Abt1, ENSMUSG00000113440, H3c6, H4c3, Uqcrfs1, Gmds, ENSMUSG00000113965, Gm11382, 4930447K03Rik, Gcnt2, ENSMUSG00000085759, Bicd2, Secisbp2, Sptlc1, Naa35, Gm47602, Uqcrb, Ramacl, Gm28557, Zfp58, Adgrv1, Mef2c, Zfyve16, Tent2, Lhfpl2,
2310020H05Rik, Gm807, Gm15287, Mtrex, Dhx29, Mocs2, Mrps30, ENSMUSG00000097411, Gm48300, Ndst2, Arf4, ENSMUSG00000090861, Selenok, Sh3bp5, Ankrd28, Wdfy4, Gm49029, Mapk8, Ghitm, Txndc16, Gpr137c, Psmc6, Samd4, ENSMUSG00000115100, Osgep,
Apex1, Pip4p1, Gm49342, Pnp, Or4e2, Slc7a7, Prmt5, Ap1g2, Tinf2, Gm49067, Tgm1, Cbln3, Khnyn, Mphosph8, Btf3-ps18, Eef1akmt1, 1700039M10Rik, Nup58, Mtmr6, Dleu2, Elp3, Mir6539, Lrrc63, Gtf2f2, Vwa8,
Diaph3, Gm34589, Cln5, Scel, Spef2, Dap, Gm9501, Gm34529, ENSMUSG00000115547, Gm49254, Trps1, Mir1907, Taf2, Tmem65, Washc5, Nsmce2, Trib1, Gm19510, Gm37947, Arc, Zfp623, Scrib, Dgat1, Gm10863, Csnk1e,
Josd1, Sun2, Gm16576, Syngr1, Sack1f, Rrp7a, Parvg, Cerk, ENSMUSG00000086424, Zcrb1, Pphln1, Pced1b, Vdr, Prkag1, 4930578M01Rik, Tuba1c, I730030J21Rik, Nr4a1, Hoxc10, Cbx5, Hnrnpa1, Zfp263, Naa60, Gm20695, Gm25805,
Hapstr1, Parn, Mzt2, Sdf2l1, Hic2, Gm49573, Crkl, AA914427, Dgcr6, ENSMUSG00000087556, Yeats2, Vps8, Gm49582, Rfc4, ENSMUSG00000116733, Lpp, Pak2, Cox17, ENSMUSG00000095464, Rpl24, Gm28037, Pcnp, Cmss1, Hspa13, ENSMUSG00000116582,
Synj1, Ifnar1, Dop1b, Gm48978, Gm21926, Scaf8, Dynlt1f, Wdr27, 1600012H06Rik, Psmb1, Tbp, Chd1, Gm49761, Zfp983, ENSMUSG00000117070, Amdhd2, Rnps1, D330041H03Rik, E4f1, Gm50026, Jmjd8, Rab11fip3, Ergic1, Snrpc, Bltp3a,
Srsf3, Gm16196, Rab44, Wdr4, Gm50103, Pdxk-ps, Akap8l, Ndufa7, Rps28, Ring1, Mir219a-1, Gm26940, Mir219c, Gm20493, Dxo, Whr1, Nelfe, Skic2, Neu1, ENSMUSG00000096022, Clic1, Ddx39b, H2-T24, Nfkbie, Sgo1,
Zfp119b, Ebi3, Sh3gl1, Chaf1a, Mydgf, Mir6977, Safb2, Safb, Clpp, Gtf2f1, ENSMUSG00000109739, C3, Emilin2, Spdyaos, Lbh, Cebpz, Ndufaf7, Qpct, Galm, Thada, Rhoq, Calm2, Mettl4, 2700099C18Rik, Taf4b,
Rprd1a, Iws1, Gm22200, Gm41693, Cystm1, Taf7, Gm29994, Gnpda1, Lars1, Csnk1a1, Chmp1b, Gm50169, BC031181, Gm50313, Naa12, Txnl4a, Ptgr3, Zfp407, Ppp6r3, Gstp1, Aip, Tmem134, Clcf1, ENSMUSG00000117873, Kdm2a,
A930001C03Rik, Rbm4b, Rbm4, Sf3b2, Gm50203, Kat5, Gm37376, Snx15, Arl2, Sf1, ENSMUSG00000079467, Rps6ka4, Ubxn1, Gm50345, ENSMUSG00000118330, Ccdc86, ENSMUSG00000100529, Ms4a6d, Fam111a, Zfp91, Lpxn, Gm44505, Dnmbp, Mrpl43, Twnk,
Nt5c2, Sfr1, Add3, Mxi1, Suv39h2, Cdnf, Msantd7, Hspa14, Gm37520, Pfkfb3, Dnajc1, Tor4a, Man1b1, Setx, Urm1, Zdhhc12, Gpr107, D330023K18Rik, Slc25a25, Fpgs, Snora65, Traf1, Dab2ip, Mrrf, Rbm18,
Gm25081, Gm13467, Nr4a2, Galnt3, Gm28638, Clp1, Slc39a13, Arfgap2, Harbi1, Atg13, Trim44, Elp4, Immp1l, Kif18a, Lin7c, D330050G23Rik, Dnajc17, Zfyve19, Haus2, Lrrc57, B2m, Myef2, Stk35, Siglec1, Adissp,
ENSMUSG00000087405, Tmem230, Dstn, Dtd1, Gm11759, Gzf1, Entpd6, Mapre1, Map1lc3a, Manbal, Serinc3, 0610039K10Rik, Zswim1, Zfp64, Slco4a1, Helz2, Tpd52l2, Mrps28, Fabp4, Rbis, Rpl22l1, ENSMUSG00000103827, Sec62, ENSMUSG00000097786, Phc3,
D3Ertd751e, Sclt1, ENSMUSG00000102715, Cog6, P2ry12, Mbnl1, Dhx36, Ppm1l, Tmem144, Etv3, Mettl25b, Isg20l2, Atp8b2, Ltap1, Ubap2l, Gm53012, Tpm3, Dennd4b, S100a6, S100a11, Pogz, Vps72, Cdc42se1, Mllt11, Arnt,
Pde4dip, Wars2, Gm43121, Trim45, Bcas2, Gm15986, Gm15471, Ptpn22, ENSMUSG00000104835, 2010016I18Rik, Cd53, Strip1, ENSMUSG00000078604, Dph5, A930005H10Rik, Gm29736, Gclm, Gm43010, Ank2, Alpk1, Mcub, ENSMUSG00000106439, Lamtor3, Gm43689, Dapp1,
Trmt10a, Mttp, Gm24728, Bcl10, Dnai3, Ctbs, Dnajb4, Rps20, Gm24016, ENSMUSG00000085295, Osgin2, Casp8ap2, Tzmp1, Topors, Ubap1, Atosb, Zcchc7, Nr4a3, Tmem38b, Slc31a1, Prpf4, Cdc26, Rgs3, Dmac1, Ttc39b,
Focad, Hacd4, Caap1, Coa7, Tut4, Osbpl9, Cmpk1, Stil, Akirin1, Rragc, Gm12905, Inpp5b, Sfpq, ENSMUSG00000087575, Pef1, Ptafr, Aunip, Maco1, Mul1, Capzb, Ddi2, Tnfrsf1b, Mfn2, Fbxo6, Gm24381,
Ctnnbip1, Plch2, Cdk11b, Gm16023, Ssu72, AW011738, Cyp51, Ptpn12, Orc5, 6030443J06Rik, ENSMUSG00000106269, Klhl7, Xrcc2, Ube3c, Gm9924, Gm43660, Tbc1d14, Jakmip1, Cpeb2, Gm43184, Dthd1, Tmem156, Slc30a9, Guf1, ENSMUSG00000107291,
Cox18, 2010109A12Rik, Ccni, Hnrnpdl, Lin54, ENSMUSG00000088742, Wdfy3, ENSMUSG00000106492, Spp1, Gm42793, Btbd8, Galnt9, Chek2, Hscb, ENSMUSG00000085713, Selplg, Gltp, Spring1, Rnft2, Tmem116, Aldh2, Gm42879, Pptc7, Arpc3, Tmem120b,
AI480526, 4932422M17Rik, Scarb1, Cct6a, Baz1b, Gm42731, Epo, ENSMUSG00000090873, ENSMUSG00000106127, Gm42424, Snx8, Trrap, Zfp655, Pomp, Slc46a3, Slc7a1, Uspl1, Mm2pr, Pon2, Asns, Mdfic, Met, Pot1a, Akr1b8, Cnot4,
Fmc1, Gm25283, Repin1, Gm44965, Gpnmb, Mturn, Gm28402, Gars1, Smarcad1, Tnip3, Gadd45a, E230016M11Rik, Rpia, Gm44202, Tet3, Tprkb, Nat8f1, Dusp11, 4930553P18Rik, ENSMUSG00000101655, 1600020E01Rik, Mxd1, Snrnp27, ENSMUSG00000108120, Gm44204,
Shq1, Trnt1, Bhlhe40, 0610040F04Rik, Creld1, Gm26982, Hrh1, Atg7, Depp1, Hnrnpf, ENSMUSG00000108125, Gm15856, Gm16557, Clec4b1, Clec4e, C1s2, Spsb2, Ferry3, Clec7a, ENSMUSG00000082691, Eps8, Etnk1, Bcat1, Myadm, Leng8,
D030047H15Rik, Tmem238, Ube2s, Gm45133, Zfp446, Gm44698, Apoe, Kcnn4, Pinlyp, Xrcc1, Ccdc97, Yif1b, Zfp790, Gm26920, Zfp566, Tmem147, Tmem147os, Fxyd5, Scn1b, Zfp975, Klk1b7-ps, Klk1b12-ps, Pnkp, Ptov1, Gm45628,
ENSMUSG00000108950, Gas2, Herc2, Gm34121, E030018B13Rik, Arrdc4, Chd2, Polg, ENSMUSG00000108599, Ticrr, Zfp710, Furin, Tlnrd1, Picalm, 2310010J17Rik, Gm15416, Gm44507, Emsy, ENSMUSG00000109171, Tpp1, Dennd5a, 1110004F10Rik, ENSMUSG00000053358, Eif3c, Ypel3,
ENSMUSG00000055323, Ppp4c, Aldoa, Tlcd3b, Cd2bp2, Fbrs, Itgax, Ate1, Gm15718, Ifitm3, Rplp2, Tnni2, Kcnq1ot1, Cars1, ENSMUSG00000086828, Tpcn2, Gm16180, Map2k7, Gm49320, Elavl1, Ccl25, Slc9d1, Dcun1d2, ENSMUSG00000107742, Polb,
Ikbkb, Adam9, Plpbp, ENSMUSG00000091154, Ubxn8, Gsr, Rbpms, Vps37a, Cnot7, Mtus1, Cyp4v3, Ufsp2, Cfap96, ENSMUSG00000045746, Nek1, Msmo1, Yjefn3, Ndufa13, Tssk6, Lrrc25, Myo9b, Haus8, Babam1, Ushbp1, Slc35e1,
ENSMUSG00000097000, Arhgap10, ENSMUSG00000097882, Smad1, Otud4, Tbc1d9, ENSMUSG00000074228, Mir27a, Mir24-2, Mir23a, Gm26532, Mir3074-2, D8Ertd738e, Mri1, Wdr83, Wdr83os, N4bp1, Adcy7, Aktip, Gm45774, Adgrg1, Cnot1, 4930513N10Rik, Nae1, Ca7,
Pskh1, Slc12a4, Txnl4b, Dhx38, Aars1, Gabarapl2, 1700030J22Rik, Gm38379, Disc1, Kbtbd3, Aasdhppt, Mmp13, Cep57, Fam76b, Slc36a4, Mrpl4, Vwa5a, Or8g37, Gramd1b, Slc37a4, Phldb1, Mir34b, Mir34c, 4930550C14Rik, Skic8,
Gm47271, Arih1, Myo9a, Senp8, Gm16759, Rpl4, Zwilch, Ca12, Rora, Ice2, Mindy2, Gm10642, ENSMUSG00000096160, Mapk6, 4933433G15Rik, Cgas, Eef1a1, Gm29395, U2surp, Gm28424, Xrn1, ENSMUSG00000097777, ENSMUSG00000101615, Nmnat3, Cdv3
